# cytokinesis variant emb WBPhenotype:0001018

Organism: Caenorhabditis elegans
Source: WormEnrichr library Phenotypes WormBase 2018
Set type: genes associated with a phenotype

Genes (59):
act-1, act-2, act-3, act-4, car-1, cdc-42, csc-1, csn-1, csn-2, csn-3, csn-4, csn-5, csn-6, cyk-1, cyk-4, cyk-7, dct-11, dhc-1, drsh-1, ect-2, ego-1, evl-20, gna-2, gsp-2, icp-1,
klp-7, let-92, lev-11, lin-30, mbk-2, mei-1, mei-2, mlc-4, mob-1, ostd-1, pat-10, pdr-1, pfn-1, rab-11.1, rab-5, ribo-1, sas-5, spd-1, spk-1, sqv-2, sqv-6, syx-4, tba-1, tba-2, tbg-1,
txdc-9, ubc-12, unc-45, unc-59, unc-73, unc-85, Y39G10AR.9, zen-4, zyg-1
